Organism: Drosophila melanogaster
Source: FlyEnrichr library GO Biological Process 2018
Set type: genes annotated to a Gene Ontology biological process

Genes (10):
- YME1L (YME1 like ATPase)
- fzo (fuzzy onions)
- rho-7 (rhomboid-7)
- Chchd3 (Coiled-coil-helix-coiled-coil-helix domain containing 3)
- Opa1 (Optic atrophy 1)
- Marf (Mitochondrial assembly regulatory factor)
- Miga (Mitoguardin)
- Gdap1 (Gdap1)
- Rab5 (Rab5)
- Afg3l2 (AFG3 like matrix AAA peptidase subunit 2)

Gene set: organelle fusion (GO:0048284)
